Gene list: Kisspeptin kisspeptin receptor system in the ovary
Species: Homo sapiens
Database: Harmonizome dataset WikiPathways Pathways 2024
Link: https://www.wikipathways.org/pathways/WP4871.html
Set type: pathway
Association: protein-pathway associations from curated pathways
Measurement: association by literature curation

Genes (39):
AKT1 AKT2 AMH ARRB1 ARRB2 BMP15 CYP11A1 FSHR GDF9 HRAS HSD3B1 KISS1 KISS1R KRAS MAP2K1 MAP2K2 MAPK1 MAPK3 MMP9 NFKB1 NRAS PDK1 PIK3CA PIK3CB PIK3CD
PIK3CG PLCB1 PLCB2 PLCB3 PLCB4 PRKCA PRKCB PRKCD PRKCE PRKCG PRKCH PRKCQ RAF1 STAR
